Organism: Drosophila melanogaster
Source: FlyBase gene groups

Members (3):
- CG6420 (uncharacterized protein)
- Usp12-46 (Ubiquitin-specific protease 12/46)
- CG9062 (uncharacterized protein)

Gene group: Usp46 deubiquitinase complex (USP46-C)
Identifier: FBgg0001865
